Organism: Mus musculus
Source: Rat Genome Database disease ontology annotations
Evidence codes: IAGP association of genotype and phenotype; ISO sequence orthology

Genes annotated directly (5):
- Agl (amylo-1,6-glucosidase, 4-alpha-glucanotransferase): IAGP from MouseDO; ISO from OMIM; ISO from ClinVar PMID:10472540; 2 more | susceptibility, ISO PMID:16705713
- Afg3l2 (AFG3-like AAA ATPase 2): ISO from ClinVar PMID:25741868
- Pura (purine rich element binding protein A): ISO from ClinVar PMID:12955720
- Igf1 (insulin-like growth factor 1): ISO from ClinVar PMID:12955720
- Dock6 (dedicator of cytokinesis 6): ISO from ClinVar PMID:11727201

Disease: glycogen storage disease III
A glycogen storage disease that is characterized by an accumulation of abnormal glycogen with short outer chains and that has material basis in homozygous or compound heterozygous mutation in the AGL gene, which encodes the glycogen debrancher enzyme, on chromosome 1p21.
Identifier: DOID:2748
Synonyms: amylo-1,6-glucosidase deficiencies; Amylo 1,6 Glucosidase Deficiency; Cori's Disease; Cori Disease; Coris Disease; Debrancher deficiencies
Parent terms: is a autosomal recessive disease; is a glycogen storage disease
Child terms with annotated genes: Glycogen Storage Disease IIIA (1); Glycogen Storage Disease IIIC (1); Glycogen Storage Disease IIIB (1)
